# mmu03010 Ribosome

Organism: Mus musculus
Source: miEAA, miRWalk Pathways mature

microRNAs (2):
mmu-miR-1a-3p, mmu-miR-24-3p
